# mantle zone of Pal

Organism: Mus musculus
Source: Enrichr library Allen Brain Atlas
Set type: genes expressed above or below the brain average in a brain structure
Resource: http://www.brain-map.org/

Up-regulated or higher (301):
Acer3, Actn1, Acvr1c, Acy1, Adcy5, Adora2a, Adra2c, Akap1, Apol6, Arg2, Arl13b, Arpp19, Atpsckmt, B3gnt2, Baiap2, Bcl11b, Bcr, Btg3, C19ORF38, C3ORF70, C4ORF47, Ca11, Ca12, Hpca, Cacna1h,
Cacna2d3, Cacng4, Calr3, Cbr3, Ccrl2, Cd3d, Cd4, Cd79b, Cdc42ep3, Cdhr3, Cdk19, Cdo1, Cebpd, Chmp1b, Chrm4, Chst15, Clip4, Cnfn, Cog8, Cox15, Cpa3, Cpne5, Crabp1, Crisp2, Cryba1,
Crybg3, Cxcl13, CYP3A7, Ddb2, Dgat2, Dgkb, Dgkh, Dlx6, Dock10, Dpy19l3, Drc11, Drd1, Drd2, Drd3, Dzip1l, Ebf4, Efhc1, Efhc2, Egr3, Elfn1, Elmod1, Emx2, Erlin1, Ezr, F5,
Fam110b, Fam171a1, Fcer2a, Fgf14, Filip1, Flrt3, Folr1, Frmd8, Gabrd, Gad1, Gad2, Garin1b, Gbx1, Gcnt3, Gnal, Gnb5, Gng7, Gnrh1, Gpr149, Gpr6, Gpr83, Gpr88, Gprin3, Grm3, Gsg1l,
Gtf3a, Gucy1a1, Hexb, Hfm1, Hhipl1, Htr1b, Hydin, Il2rg, Inf2, Ippk, Irak3, Isl1, Itga5, Itgav, Itgb1bp1, Itgb8, Itpr1, Ivns1abp, Kazn, Kcna4, Kcna5, Kcnab1, Kcnip2, Kcnj2, Kcnj4,
Kcnk2, Kcnq5, Kdm3a, KIAA1211L, KIAA1324, KIAA1462, Kprp, Lenep, Lhx6, Lingo3, Llph, Lmo2, Lmo7, Lpl, Lrrk2, Lrrtm3, Lzic, Mageb5, Man1a, Mchr1, Mcm4, Megf10, Meis2, MGC50722, Mme,
Mn1, Mrgprx2, Mro, Mrtfa, Myo1b, Nanos1, Neto1, Nphp1, Npy2r, Nr2c2ap, Ntrk1, Nts, Nup93, Oprk1, Or8i2, Osbpl8, Otof, Otos, Otulinl, Papolb, Pard3, Pbld1, Pcdha6, Pcdhb3, Pcdhga7,
Pde10a, Pde7b, Pde8b, Pdpk1, Pdyn, Pgpep1l, Phactr1, Pheta2, Pik3c2b, Plcl2, Plekhb1, Pmepa1, Pold1, Pou3f4, Ppp1ca, Ppp1r16b, Ppp1r2, Ppp1r7, Ppp1r9a, Ppp2r2a, Ppp2r5d, Ppp3ca, Prkar2b, Prkch, Prr15l,
Prrt4, Prss46, Psapl1, Ptpn5, Pttg1ip, Rarb, Rasd2, Rasgef1b, Rasgrp2, Rbm6, Rem2, Rgs2, Rgs20, Rgs9, Ric8b, Rps6ka3, Rps6ka4, Rps6ka5, Rragd, Ryr1, S100pbp, Samd12, Scube3, Sdhc, Sele,
Sema5b, Serpina9, Sertad4, Sesn3, Sh2d5, Sh3rf2, Sipa1l1, Slc17a8, Slc1a7, Slc22a1, SLC22A24, Slc22a3, Slc23a1, Slc26a5, Slc2a12, Slc2a13, Slc34a3, Slc35d3, Slc39a2, Slc40a1, Slc4a11, Slc4a4, Slc6a18, Slpi, Smad4,
Smarcd3, Smpd3, Smyd1, Snip1, Sntg2, Snx25, Sowaha, Spata13, Spata2l, Spata6, Spats1, Speg, Spock3, Spsb2, Srd5a2, Srpx, Srsf7, Ssh2, Stil, Stk26, Strn, Sun2, Syde2, Sytl5, Tac1,
Tacr1, Tbc1d16, Tbc1d8, Tcf15, Tcf21, Tcp11x2, Tesc, Tet1, Tifa, Tmem164, Tmem213, Tmem239, Tmem88, Tmod1, Tmtc1, Tnfaip3, Tomm70a, Traip, Tyro3, Usp28, Vrk1, Wdpcp, Wfs1, Wnt2, Zbed3,
Zswim6

Down-regulated or lower (300):
Grp A4galt Abhd8 Ablim1 Acad9 Acss2 Adam30 Adamts2 Adamtsl2 Adcyap1 Adrm1 Agap3 Agrn Aifm3 Akr7a5 Aldh7a1 Ankrd13d Arhgdig Arid5b Atp13a2 Atp6v1a Auh B4galt5 Barx2 Bdnf
Bend6 Bex3 Bmp10 C12ORF43 Cacna1g Calb2 Cars1 Caskin1 Casp9 Cast Ccdc136 Ccdc97 Ccl17 Cd200 Cd34 Cd83 Cdan1 Cdc7 Cdk2ap1 Cdkn1a Cdkn2b Cds2 Chchd1 Chrna4 Clec11a
Clk3 Cmtm4 Cngb3 Cnrip1 Cntn4 Cog5 Col12a1 Col15a1 Crkl Csdc2 Cspp1 Cstb Ctif Cttn Cxcl3 Cyp7a1 Dand5 Ddx55 Dennd4b Dhdds Dip2a Disp3 Dmxl1 Dnajc6 Dnase1l1
Dok4 Dtx1 Ehmt2 Eif3f Eif3k Elp3 Entr1 Ephb3 Erg Ets1 Exosc4 Fam170b Fgf13 Fgf23 Fggy Fkbp4 Flnb Fzd8 G6pc3 Galnt9 Glrb Gls Gnas Gns Gpr179
Gpr180 Grik1 Grip2 Grm2 Gtf2a1 Gtf3c2 Hax1 Hdac7 Hectd2 Hecw1 Hes1 Hes3 Hexim2 Hjurp Hsf4 Htra2 Ift81 Igfbp5 Insig1 Ints8 Itsn1 Jag2 Kat5 Kat8 Kcnh7
Kcnj3 Kcnj6 Kif5a Klhdc2 Klhl14 Klhl34 Kndc1 Laptm4a Lhx5 Lig3 Lmna Lsamp Mafk Map2k3 Mapk11 Mapk13 Mars2 Mast1 Mast4 Mastl Mavs Mfsd12 Mmaa Mpdz Mtch2
Mtfp1 Mthfsd Myb Nalf1 Nap1l3 Ncald Nckipsd Ndufb4 Nectin1 Nfatc2ip Nkg7 Nme5 Npdc1 Npr2 Nr1d1 Nrbp1 Nrn1 Nt5dc3 Ntf5 Ntm Ntng1 Ntrk3 Nubp2 Nxph4 Oat
Ociad1 Odf2 Olfm1 Optn Pacsin3 Pak1ip1 Paqr8 Pcbp4 Pcdha7 Pcsk1 Pdk3 Phf20 Phlpp2 Pid1 Pkd2l1 Pla2g7 Plg Polr2a Polr3k Pomp Ppm1a Ppm1g Prkar2a Prkca Prkn
Prkra Prmt7 Prnp Psma1 Psma5 Psmb4 Psme3 Psme3ip1 Pstk Ptdss1 Rabgap1 Rbm38 Rere Rhbdf1 Rps10 Rwdd2a Rxylt1 S100a4 Scand1 Scg3 Scnn1g Sdcbp Sec24a Sec24b Selenon
Sema4a Serac1 Sfn Sgo2a Slbp Slc23a2 Slc2a6 Slc2a8 Slc38a12 Slc4a8 Slc67a1 Slc8a1 Slc9a9 Slit2 Slitrk1 Smarcd2 Smyd2 Snap91 Snrnp35 Snx17 Snx32 Sox5 Spag5 Spns2 Sprr1a
Sptlc2 Srp19 Srprb Ssbp3 Ssr1 Stmn2 Suox Syt13 Szt2 Taf1d Tapt1 TAZ Tbck Tcea2 Me1 Tead1 Thoc5 Tle6 Tlx2 Tmed3 Tmem145 Tmem150c Tmem39a Tmem74 Tollip
Tonsl Traf5 Trim3 Trmu Tspan6 Ttc4 Tubd1 Tymp Tyw2 Uchl5 Upf2 Usp53 Utp3 Veph1 Vsnl1 Wdr77 Wnt7b Wwox Xbp1 Yars2 Ypel4 Ywhaq Zbtb4 Zcchc2 ZNF790
